Regulator: mmu-miR-125b-1-3p
Species: Mus musculus
Database: RegNetwork

Targets (108):
- Ptpn2 (protein tyrosine phosphatase, non-receptor type 2)
- Ahctf1 (AT hook containing transcription factor 1)
- Myd88 (myeloid differentiation primary response gene 88)
- Trit1 (tRNA isopentenyltransferase 1)
- Txnrd3 (thioredoxin reductase 3)
- Akip1 (A kinase interacting protein 1)
- Inava (innate immunity activator)
- Mga (MAX gene associated)
- Spata6l (spermatogenesis associated 6 like)
- Sema3b (sema domain, immunoglobulin domain (Ig), short basic domain, secreted, (semaphorin) 3B)
- Rhebl1 (Ras homolog enriched in brain like 1)
- Cdk2 (cyclin dependent kinase 2)
- Gpx7 (glutathione peroxidase 7)
- Reep2 (receptor accessory protein 2)
- Phka1 (phosphorylase kinase alpha 1)
- AI836003
- Zfp593 (zinc finger protein 593)
- Etf1 (eukaryotic translation termination factor 1)
- Prpf8 (pre-mRNA processing factor 8)
- Klrb1b (killer cell lectin-like receptor subfamily B member 1B)
- Pigo (phosphatidylinositol glycan anchor biosynthesis, class O)
- Adk (adenosine kinase)
- Faf1 (Fas-associated factor 1)
- Zbtb4 (zinc finger and BTB domain containing 4)
- Map3k1 (mitogen-activated protein kinase kinase kinase 1)
- Neto2 (neuropilin (NRP) and tolloid (TLL)-like 2)
- Cd19 (CD19 antigen)
- St7l (suppression of tumorigenicity 7-like)
- Tll1 (tolloid-like)
- Chtf8 (CTF8, chromosome transmission fidelity factor 8)
- Slc12a1 (solute carrier family 12, member 1)
- Syn2 (synapsin II)
- Bud13 (BUD13 homolog)
- Sptbn1 (spectrin beta, non-erythrocytic 1)
- Bzw1 (basic leucine zipper and W2 domains 1)
- Atp5pb (ATP synthase peripheral stalk-membrane subunit b)
- Rabep1 (rabaptin, RAB GTPase binding effector protein 1)
- Ttbk2 (tau tubulin kinase 2)
- Phf2 (PHD finger protein 2)
- Psd3 (pleckstrin and Sec7 domain containing 3)
- Asic2 (acid-sensing ion channel 2)
- Rmnd5b (required for meiotic nuclear division 5 homolog B)
- Cdr2 (cerebellar degeneration-related 2)
- Dnmt3l (DNA methyltransferase 3-like)
- Rbak (RB-associated KRAB zinc finger)
- Ppp4r1 (protein phosphatase 4, regulatory subunit 1)
- Tinag (tubulointerstitial nephritis antigen)
- Mcc (mutated in colorectal cancers)
- Nudt16l1 (nudix hydrolase 16 like 1)
- Emid1 (EMI domain containing 1)
- Zfp866 (zinc finger protein 866)
- Foxa1 (forkhead box A1)
- Sema6a (sema domain, transmembrane domain (TM), and cytoplasmic domain, (semaphorin) 6A)
- Patj (PATJ, crumbs cell polarity complex component)
- Ptpn1 (protein tyrosine phosphatase, non-receptor type 1)
- Pomgnt1 (protein O-linked mannose beta 1,2-N-acetylglucosaminyltransferase)
- Cdh7 (cadherin 7, type 2)
- Fst (follistatin)
- Fgf5 (fibroblast growth factor 5)
- Ccl19 (C-C motif chemokine ligand 19)
- Zfp346 (zinc finger protein 346)
- Cyp4a31 (cytochrome P450, family 4, subfamily a, polypeptide 31)
- Fnbp1 (formin binding protein 1)
- Rnd1 (Rho family GTPase 1)
- Igfbp7 (insulin-like growth factor binding protein 7)
- Sec31b (SEC31 homolog B, COPII coat complex component)
- Dusp13
- St6galnac5 (ST6 (alpha-N-acetyl-neuraminyl-2,3-beta-galactosyl-1,3)-N-acetylgalactosaminide alpha-2,6-sialyltransferase 5)
- Sec14l1 (SEC14-like lipid binding 1)
- Cdhr4 (cadherin-related family member 4)
- Wbp2nl (WBP2 N-terminal like)
- Nkx2-5 (NK2 homeobox 5)
- Glra2 (glycine receptor, alpha 2 subunit)
- Ubr5 (ubiquitin protein ligase E3 component n-recognin 5)
- Tshz3 (teashirt zinc finger family member 3)
- Chchd10 (coiled-coil-helix-coiled-coil-helix domain containing 10)
- Yod1 (YOD1 deubiquitinase)
- M6pr (mannose-6-phosphate receptor, cation dependent)
- Dhrs3 (dehydrogenase/reductase 3)
- Fgf10 (fibroblast growth factor 10)
- Ptpmt1 (protein tyrosine phosphatase, mitochondrial 1)
- Gata2 (GATA binding protein 2)
- Xbp1 (X-box binding protein 1)
- Alg9 (ALG9 alpha-1,2-mannosyltransferase)
- Vps39 (VPS39 HOPS complex subunit)
- Serinc4 (serine incorporator 4)
- Nipsnap1 (nipsnap homolog 1)
- Usp9x (ubiquitin specific peptidase 9, X chromosome)
- Add2 (adducin 2)
- Ppp2r5e (protein phosphatase 2, regulatory subunit B', epsilon)
- Tmem86a (transmembrane protein 86A)
- Plet1 (placenta expressed transcript 1)
- Gsk3a (glycogen synthase kinase 3 alpha)
- Paqr9 (progestin and adipoQ receptor family member IX)
- Myom2 (myomesin 2)
- Scarb2 (scavenger receptor class B, member 2)
- Pcnx3 (pecanex homolog 3)
- Bckdk (branched chain ketoacid dehydrogenase kinase)
- Srf (serum response factor)
- Dhrs13 (dehydrogenase/reductase 13)
- Nmur2 (neuromedin U receptor 2)
- Ptms (parathymosin)
- S1pr1 (sphingosine-1-phosphate receptor 1)
- Gls2 (glutaminase 2 (liver, mitochondrial))
- Thbs3 (thrombospondin 3)
- Copz2 (coatomer protein complex, subunit zeta 2)
- Lypla2 (lysophospholipase 2)
- Tomm34 (translocase of outer mitochondrial membrane 34)
